Transcription factor: Aire (autoimmune regulator)
Species: Mus musculus
Database: TFLink, small-scale evidence

Targets (2):
- Bmp2 (bone morphogenetic protein 2): inferred by curator [TRRUST]; PMID 23850677, 29087512
- F11 (coagulation factor XI): inferred by curator [TRRUST]; PMID 29087512, 22203960
